polarized secretion of basement membrane proteins in epithelium
Macaca mulatta, Gene Ontology annotations

The basement membrane constituent secretion in which there is a restriction or targeting of basement membrane proteins for controlled release on the basal side of polarized epithelium.

Identifier: GO:0061865
Parent terms: is a basement membrane constituent secretion
Aspect: biological process
Evidence codes: IEA electronic annotation

Genes annotated directly (1):
- PRICKLE1 (prickle planar cell polarity protein 1): involved in, IEA
